DPF3 (double PHD fingers 3)
Homo sapiens, ChEA3 tissue library, skin

Content: genes co-expressed with the factor in samples of this tissue

Co-expressed genes (300):
DCUN1D3, ZNF70, RPGRIP1, CHST5, MSS51, VWA8P1, FAM178B, SRGAP1, PTGIR, RP11-552E4.3, SMURF2, MTHFD2P1, HNRNPA1P40, EIF4BP9, ERCC4, EIF5A2, PGBD4, FGF5, MYOG, HSP90AB7P, SPDL1, RP1-130L23.1, RPL9P3, RP11-43P5.1, RP11-113I24.1,
CRYZP1, ALG14, PCNX4, MS4A10, RP11-334E6.2, KIAA1210, GPR85, AC138517.6, CTAGE7P, ZNF578, RP11-93O17.2, ANKS4B, AC073055.2, CYCSP35, ASAP1, OPRK1, NICN1, FGF18, OR8B5P, RHD, SFI1, RP5-994D16.11, PCDHB1, RP1-292B18.1, BCDIN3D,
AC019181.3, AGBL3, C16orf54, RNASEH2B, CTD-2206N4.4, RHOXF2B, FGF8, PAK3, RP11-680E19.1, MYPN, CRIM1, CCDC38, PHLPP2, SPATA21, ZNF716, GATA2, CTD-2369P2.10, FBXO48, FMN2, UBTFL9, CHRNA10, RP11-174O3.3, NOCT, STK33P1, RP11-473P24.2,
WBP1LP11, LLNLF-187D8.1, CH17-60O17.11, IGHVII-44-2D, KIAA1614, RP11-503N18.5, KRT18P55, TMEM62, AC098614.2, CNR2, SYT14, MTO1, LGI1, ZSCAN4, RPL21P120, PEAK3, ELAVL3, LYPD4, ZNF268, TBR1, TSPY7P, CELF4, EFR3B, ZNF491, TRIM72,
PROSER3, SSTR1, HAUS5, TIMM50, PRKCA, HERC4, ADAMTS6, ASRGL1, SENP2, GPR35, MIR9-1HG, SLC4A8, CTD-2062F14.2, PSG3, PPM1N, ZNF527, SCRN3, MICU3, PDGFA, RP11-359P14.3, BCORP1, OXTR, FAM110D, IGHD2OR15-2A, IGHD2OR15-2B,
RP11-677O4.5, RP11-421B23.2, TRAPPC2P5, TSPY14P, USP9YP18, RP11-626K17.2, UBDP1, REXO1L9P, DSTNP1, AC005042.1, AC006499.9, AC008622.1, AC009121.1, AC011380.1, AC012363.1, AC016734.1, AC018902.1, AC022210.1, AC026449.1, AC055866.1, AC063956.1, AC063956.2, AC069499.1, AC073130.2, AC104581.1,
AC105009.1, AL138751.1, AL158839.1, AL162426.1, AL356135.1, AP001888.1, CH17-184J24.2, CH17-184J24.3, CH17-184J24.4, CH17-220P3.1, CH17-220P3.2, CH17-220P3.3, CR759815.1, CR847794.1, CT476828.15, CT476828.7, CT476828.8, GU182339.6, GU182343.5, GU182351.11, GU182354.3, GU182354.5, GU182358.3, IGHD1-1, IGHD1-14,
IGHD1-20, IGHD1-26, IGHD1-7, IGHD1OR15-1A, IGHD1OR15-1B, IGHD2-21, IGHD4-11, IGHD4-17, IGHD4-23, IGHD4-4, IGHD4OR15-4A, IGHD4OR15-4B, IGHD5-12, IGHD5-18, IGHD5-24, IGHD5-5, IGHD5OR15-5A, IGHD5OR15-5B, IGHD6-13, IGHD6-19, IGHD6-25, IGHD6-6, IGHD7-27, IGHV1OR16-2, IGHVIII-22-2,
REXO1L10P, RP1-66C13.2, RP11-145M9.2, RP11-147B8.3, RP11-157B13.10, RP11-23E10.5, RP11-324E6.8, RP11-32B5.4, RP11-483E23.12, RP11-536P16.11, RP6-166C19.17, RP6-166C19.18, RP6-166C19.20, RP6-166C19.23, SPDYE13, TRBD1, TRDD1, TRDD2, TRDD3, USP9YP24, VN1R105P, WI2-1043J20.1, XXBAC-BCX105G6.11, AF196972.10, AC010518.3,
RP11-395E19.5, RP11-1437A8.2, NMTRS-TGA3-1, RP11-468N14.8, IGHVII-67-1, CTD-2057D4.2, RP11-76H14.5, IGHD3OR15-3A, IGHD3OR15-3B, RP11-586K12.5, GU182353.5, RP11-529J17.5, IGHVIII-67-3, TRIM60P10Y, USP9YP16, IGHVIII-26-1, RP4-655C5.7, MRPS16P3, CTD-3216D2.4, DNAJC19P2, AL049872.1, RP11-413N13.1, AC008641.1, ELOCP12, ELOCP6,
GU182352.6, ELOCP10, ELOCP34, IGHVIII-25-1, AC006445.1, XXBAC-B33L19.10, GNG5P1, TSPY16P, AC098784.1, RAB9AP5, USP9YP33, RP11-726G23.8, TSPY23P, AC010518.2, GU182338.2, RP1-81D8.6, RP11-373F14.1, IGHVIII-67-2, SLC25A1P2, NUP210P2, RP11-5K16.3, RP11-598G2.1, LL22NC03-102D1.16, RP11-144A16.5, KRT18P53,
IGLV3-31, IGLVI-42, RP11-536C10.22, RP11-27G13.5, RP11-147B8.2, WI2-2221J1.1, AC007967.2, RP11-373F14.2, RP1-37N7.7, GU182343.7, IGLVVII-41-1, IGHVIII-5-1, IGHVII-65-1, AC137675.1, AC126407.1, AC017019.1, AL135842.1, CH17-223I5.10, AL133475.1, AC009892.2, RP11-5P18.11, USP9YP35, TSPY24P, RP11-536C10.17, AC010154.2
